# Snn

Organism: Mus musculus
Source: miEAA, miRTarBase mature

microRNAs (3):
- mmu-miR-136-5p
- mmu-miR-301b-3p
- mmu-miR-324-3p
